Hypersplenism
Homo sapiens, Enrichr library DisGeNET

Set type: genes associated with a disease
Resource: https://www.disgenet.org

Genes (11):
- RELA (RELA proto-oncogene, NF-kB subunit)
- THPO (thrombopoietin)
- WNK1 (WNK lysine deficient protein kinase 1)
- SYT1 (synaptotagmin 1)
- GORASP1 (golgi reassembly stacking protein 1)
- FAS (Fas cell surface death receptor)
- HBB (hemoglobin subunit beta)
- SCARB2 (scavenger receptor class B member 2)
- MIR615 (microRNA 615)
- GBA1 (glucosylceramidase beta 1)
- ALK (ALK receptor tyrosine kinase)
